GO term: erythrocyte differentiation
Species: Rattus norvegicus
Database: Gene Ontology annotations
Description: The process in which a myeloid precursor cell acquires specializes features of an erythrocyte.
Identifier: GO:0030218
Synonyms: erythrocyte cell differentiation; erythropoiesis; RBC differentiation; red blood cell differentiation
Parent terms: is a myeloid cell differentiation; part of erythrocyte homeostasis
Child terms with annotated genes: enucleate erythrocyte differentiation (15); nucleate erythrocyte differentiation (1); erythrocyte development (50); definitive erythrocyte differentiation (5); primitive erythrocyte differentiation (4)
Aspect: biological process
Evidence codes: IBA biological aspect of ancestor; IEA electronic annotation; ISO sequence orthology; ISS sequence or structural similarity

Genes annotated directly (18):
- Ahsp (alpha hemoglobin stabilizing protein): acts upstream of or within, ISO | involved in, IEA; IBA
- Atp5if1 (ATP synthase inhibitory factor subunit 1): involved in, ISS; IBA; ISO
- Casp3 (caspase 3): involved in, IBA; IEA; ISO
- Cdin1 (CDAN1 interacting nuclease 1): involved in, IBA; IEA; ISO
- Epas1 (endothelial PAS domain protein 1): acts upstream of or within, ISO | involved in, IBA
- Epo (erythropoietin): acts upstream of or within, ISO | involved in, ISS; IBA; IEA; ISO
- Flvcr1 (FLVCR choline and heme transporter 1): acts upstream of or within, ISO | involved in, IBA; IEA
- Gata1 (GATA binding protein 1): acts upstream of or within, ISO | involved in, IEA; ISO
- Hspa9 (heat shock protein family A (Hsp70) member 9): involved in, ISS; IEA; ISO
- Jak2 (Janus kinase 2): involved in, ISS; IBA; IEA; ISO
- Mims2 (mitochondrial inner membrane scaffold 2): acts upstream of or within, ISO | involved in, ISO
- Rcor1 (REST corepressor 1): acts upstream of or within, ISO | involved in, IEA; ISO
- Rps19 (ribosomal protein S19): acts upstream of, ISO; ISS PMID:16289379
- Selenow (selenoprotein W): involved in, IBA | acts upstream of or within, ISO
- Slc25a38 (solute carrier family 25, member 38): involved in, ISS; IEA; ISO
- Tal1 (TAL bHLH transcription factor 1, erythroid differentiation factor): acts upstream of or within, ISO | involved in, ISO
- Uba5 (ubiquitin-like modifier activating enzyme 5): involved in, ISS; IEA; ISO
- Zfpm1 (zinc finger protein, multitype 1): acts upstream of or within, ISO | involved in, IBA

Genes annotated directly: involved in, ISS; ISO (6):
Ptpn2, Ufl1, Mpig6b, Slc25a5, Alas2, Lyn

Genes annotated directly: involved in, IEA; ISO (8):
Klf1, Bap1, Myb, Slc1a5, Hcls1, Ikzf1, Kmt2e, Mfhas1

Genes annotated directly: acts upstream of or within, ISO (31):
- Adar (adenosine deaminase, RNA-specific)
- Add1 (adducin 1)
- Blvrb (biliverdin reductase B)
- Bmp4 (bone morphogenetic protein 4)
- Chmp5 (charged multivesicular body protein 5)
- Diaph3 (diaphanous-related formin 3)
- Dnase2 (deoxyribonuclease 2, lysosomal)
- Ehbp1l1 (EH domain binding protein 1-like 1)
- Etv2 (ETS variant transcription factor 2)
- Exoc6 (exocyst complex component 6)
- Fech (ferrochelatase)
- Gata3 (GATA binding protein 3)
- Glrx5 (glutaredoxin 5)
- Hemgn (hemogen)
- Hmga1 (high mobility group AT-hook 1)
- Hnrnpu (heterogeneous nuclear ribonucleoprotein U)
- Hscb (HscB mitochondrial iron-sulfur cluster co-chaperone)
- Mir122 (microRNA 122)
- Nfe2l1 (NFE2 like bZIP transcription factor 1)
- Pknox1 (PBX/knotted 1 homeobox 1)
- Sfxn1 (sideroflexin 1)
- Smad5 (SMAD family member 5)
- Sox6 (SRY-box transcription factor 6)
- Sp3 (Sp3 transcription factor)
- Spi1 (Spi-1 proto-oncogene)
- Tcea1 (transcription elongation factor A1)
- Thra (thyroid hormone receptor alpha)
- Tmem14c (transmembrane protein 14C)
- Tmem14cl1 (transmembrane protein 14C like 1)
- Trim10 (tripartite motif-containing 10)
- Vps13a (vacuolar protein sorting 13 homolog A)

Genes annotated directly: involved in, ISO (8):
- Racgap1 (Rac GTPase-activating protein 1)
- Mir451a (microRNA 451a)
- Acin1 (apoptotic chromatin condensation inducer 1)
- Dyrk3 (dual specificity tyrosine phosphorylation regulated kinase 3)
- Rps14 (ribosomal protein S14)
- Kcnq1 (potassium voltage-gated channel subfamily Q member 1)
- Mir144 (microRNA 144)
- Kit (KIT proto-oncogene receptor tyrosine kinase)

Further genes annotated to more specific terms (55):
Hbbl1, Hbb-b2, Arid4a, Rhag, Bcl6, Heatr3, Hbb-bt, Abcb10, Vegfa, Srf, Tgfbr3, G6pd, Lyar, Rac2, Klf2, Rhd, Plek2, Hdac6, Adgrf5, Tmod3, Cited2, Rb1, Hba-a2, Cebpg, Sp1,
Ank1, Med1, Bpgm, Pla2g10, Slc25a40, Hba-a1, Dmtn, Zbtb7a, Cdan1, Mb, Rac1, Sh2b3, Slc11a2, Tspo2, Cdk5rap3, Slc4a1, Ercc2, Jmjd6, Hbb-b1, Rps6, ENSRNOG00000070249, Id2, Ncor1, Adgrf4, Nemp1,
L3mbtl3, Hbz, Nckap1l, Maea, Smarca4
